Organism: Homo sapiens
Source: DSigDB
Evidence: approved drug, ChEMBL activity

Targets (1):
- RAD52 (RAD52 DNA repair protein): AC50 33920.0 nM

Compound: Benoxinate hydrochloride
